mitotic cytokinetic process
Gallus gallus, Gene Ontology annotations

Any cytokinetic process that is involved in mitotic cell cycle.

Identifier: GO:1902410
Parent terms: is a cytokinetic process; is a mitotic cell cycle process; part of mitotic cytokinesis
Child terms with annotated genes: midbody abscission (15); assembly of actomyosin apparatus involved in mitotic cytokinesis (2); mitotic cleavage furrow formation (1); mitotic cleavage furrow ingression (1)
Aspect: biological process
Evidence codes: IBA biological aspect of ancestor; IEA electronic annotation

Genes annotated directly (1):
- KLHDC8B (kelch domain containing 8B): involved in, IBA; IEA

Further genes annotated to more specific terms (19):
IQGAP3, CHMP2B, VPS4A, ZFYVE19, CHMP7, VPS4B, IQGAP2, CHMP5, PLK1, CHMP3, CEP55, CHMP2A, CHMP1B, ARF1, MTMR4, MTMR3, SPG20, IST1, CHMP4C
